Organism: Homo sapiens
Source: singleCellBase
Tissue: Skin

Markers, PMID 29080679 (1):
RGS5

Markers, PMID 31010835 (1):
RGS5

Markers, PMID 31836271 (25):
- C11orf96 (chromosome 11 open reading frame 96)
- SORBS2 (sorbin and SH3 domain containing 2)
- LBH (LBH regulator of Wnt signaling pathway)
- GLA (galactosidase alpha)
- PLN (phospholamban)
- ADAMTS1 (ADAM metallopeptidase with thrombospondin type 1 motif 1)
- IL6 (interleukin 6)
- TAGLN (transgelin)
- NET1 (neuroepithelial cell transforming 1)
- GEM (GTP binding protein overexpressed in skeletal muscle)
- ACTA2 (actin alpha 2, smooth muscle)
- MYL9 (myosin light chain 9)
- EIF4A3 (eukaryotic translation initiation factor 4A3)
- RERGL (RERG like)
- TPM2 (tropomyosin 2)
- CCL2 (C-C motif chemokine ligand 2)
- SNCG (synuclein gamma)
- DSTN (destrin, actin depolymerizing factor)
- MYH11 (myosin heavy chain 11)
- MT1A (metallothionein 1A)
- GADD45B (growth arrest and DNA damage inducible beta)
- CYCS (cytochrome c, somatic)
- CRISPLD2 (cysteine rich secretory protein LCCL domain containing 2)
- ADIRF (adipogenesis regulatory factor)
- ZNF331 (zinc finger protein 331)

Markers, PMID 31836271 (25):
- SEPTIN7
- ANGPT2 (angiopoietin 2)
- CALD1 (caldesmon 1)
- CCL2 (C-C motif chemokine ligand 2)
- COXFA4L2 (cytochrome c oxidase hypoxia associated subunit FA4L2)
- CPE (carboxypeptidase E)
- CRISPLD2 (cysteine rich secretory protein LCCL domain containing 2)
- CXCL2 (C-X-C motif chemokine ligand 2)
- EPS8 (EGFR pathway substrate 8, signaling adaptor)
- GEM (GTP binding protein overexpressed in skeletal muscle)
- ID4 (inhibitor of DNA binding 4)
- IGFBP7 (insulin like growth factor binding protein 7)
- IL6 (interleukin 6)
- LGI4 (leucine rich repeat LGI family member 4)
- LHFPL6 (LHFPL tetraspan subfamily member 6)
- MT1A (metallothionein 1A)
- MT2A (metallothionein 2A)
- NR2F2 (nuclear receptor subfamily 2 group F member 2)
- RASD1 (ras related dexamethasone induced 1)
- RERG (RAS like estrogen regulated growth inhibitor)
- RGS16 (regulator of G protein signaling 16)
- RGS5 (regulator of G protein signaling 5)
- STEAP4 (STEAP4 metalloreductase)
- TCIM (transcriptional and immune response regulator)
- TINAGL1 (tubulointerstitial nephritis antigen like 1)

Markers, PMID 32327715 (3):
ACTA2, PDGFRB, RGS5

Markers, PMID 32438399 (1):
- RGS5 (regulator of G protein signaling 5)

Markers, PMID 33238152 (2):
RGS5 PDGFRB

Cell type: Pericytes, Skin
Papers: SFRP2/DPP4 and FMO1/LSP1 Define Major Fibroblast Populations in Human Skin | Single-Cell Lymphocyte Heterogeneity in Advanced Cutaneous T-cell Lymphoma Skin Tumors | Transcriptome landscape of myeloid cells in Human skin reveals diversity, rare populations and putative DC progenitors | Single-cell transcriptomes of the human skin reveal age-related loss of fibroblast priming | Genome-wide transcriptome analysis of the STAT6-regulated genes in advanced- stage cutaneous T-cell lymphoma
